Organism: Homo sapiens
Source: Enrichr library PFOCR Pathways 2023
Set type: genes read from a pathway figure of a published paper
Resource: https://pfocr.wikipathways.org/

Genes (18):
RASA1, FAT1, MDM2, TAFAZZIN, NOTCH2, NOTCH1, CDKN2A, GRB2, MYC, LATS1, CDK4, RIPK4, PKP1, KNSTRN, MST1, LATS2, EGFR, LAT

Gene set: PMC7408826 F2
Study: PMC7408826
